# Cornelia de Lange syndrome 1

Organism: Drosophila melanogaster
Source: Alliance of Genome Resources disease annotations
Evidence codes: IEA electronic annotation

A Cornelia de Lange syndrome characterized by facial dysmorphism, including low anterior hairline, arched eyebrows, synophrys, anteverted nares, maxillary prognathism, long philtrum, thin lips, and 'carp' mouth, in association with prenatal and postnatal growth retardation, impaired intellectual development, and, in many cases, upper limb anomalies that has material basis in heterozygous mutation in the NIPBL gene, which encodes a component of the cohesin complex, on chromosome 5p13.

Associated genes (1):
- Nipped-B (Nipped-B): implicated via orthology, IEA based on NIPBL (Hsa), Nipbl (Mmu)

Identifier: DOID:0080505
Synonyms: CDLS1
Parent terms: is a autosomal dominant disease; is a Cornelia de Lange syndrome
